# PMC9800843-DataSheet1.docx-1-CENPA CENPA

Organism: Homo sapiens
Source: Enrichr library Rummagene transcription factors
Set type: gene sets mined from supplementary tables of open-access papers
Resource: https://rummagene.com/

Genes (32):
- CENPQ (centromere protein Q)
- H2AX (H2A.X variant histone)
- GINS1 (GINS complex subunit 1)
- CENPI (centromere protein I)
- SKA3 (spindle and kinetochore associated complex subunit 3)
- CPAP (centrosome assembly and centriole elongation protein)
- H2AZ1 (H2A.Z variant histone 1)
- HMGA1 (high mobility group AT-hook 1)
- GLMP (glycosylated lysosomal membrane protein)
- HMMR (hyaluronan mediated motility receptor)
- HJURP (Holliday junction recognition protein)
- CHAF1B (chromatin assembly factor 1 subunit B)
- CEP55 (centrosomal protein 55)
- CENPF (centromere protein F)
- CENPK (centromere protein K)
- SNRPA (small nuclear ribonucleoprotein polypeptide A)
- GINS2 (GINS complex subunit 2)
- HMGB2 (high mobility group box 2)
- SHCBP1 (SHC binding and spindle associated 1)
- SNRPB (small nuclear ribonucleoprotein polypeptides B and B1)
- CENPW (centromere protein W)
- SMC4 (structural maintenance of chromosomes 4)
- CENPH (centromere protein H)
- CENPM (centromere protein M)
- IGFBP3 (insulin like growth factor binding protein 3)
- HAUS1 (HAUS augmin like complex subunit 1)
- SKA1 (spindle and kinetochore associated complex subunit 1)
- CHEK1 (checkpoint kinase 1)
- SNRPD1 (small nuclear ribonucleoprotein D1 polypeptide)
- HELLS (helicase, lymphoid specific)
- GTSE1 (G2 and S-phase expressed 1)
- CENPE (centromere protein E)

Study: PMC9800843
